Aegolius acadicus: curated Gene Ontology annotations
Source: UniProt-GOA
Evidence codes: ISS sequence or structural similarity

mitochondrial inner membrane (cellular component, GO:0005743)
- MT-CYB (Cytochrome b): located in, ISS
